ZNF613 (zinc finger protein 613)
Homo sapiens, ChEA3 tissue library, lymphatic

Content: genes co-expressed with the factor in samples of this tissue

Co-expressed genes (300):
NAT1 RDH11 DEGS1 ZG16B ELOVL5 RAB18 SLC10A7 PGM2 ORC5 PSMD10 MSL3B SUCLA2 ELMOD2 PRKAA1 EXOC8 POTEF BZW1 TSNAX CBLL1 TRAPPC11 UEVLD LDAH EPS15P1 PMS2P4 SPRTN
ARFIP1 EXPH5 ANO7 PRKACB MAP9 DHRS7 BROX VTA1 CROT TADA1 SLC39A9 RIMOC1 AC012501.3 ARL4AP1 ZC2HC1C DCUN1D1 TECRL NKX3-1 ZNF615 BDP1 KB-1562D12.3 ZNF460 TDRKH OTUD6B RPL12P20
ATG12P2 AC000367.1 KLHL28 HMGCR TBPL1 CLDN8 ANKRD13C KRT18P31 CTD-3138B18.4 AC124312.1 ZNF573 ATPSCKMT MTMR8 RNF138P1 ERCC8 TMED2 TMEM167A FAM169A STX19 POMK ECD SPICE1 SLC39A10 CREB3L4 AMELX
BCAP29 POLR3B MCTS2 SMPD2 PIGN TUFT1 KCNN2 MKRN2OS RP11-15B17.2 CPSF2 RP11-598P20.3 AMMECR1 FDFT1 HACL1 AAGAB MAGEA2B FECH FRG1JP ZNF30 TMEM135 MAPK6 ACACA TMPRSS2 MBOAT2 C1orf116
GSKIP YWHAZ CENPN SCYL2 SLC5A3 ZNF350 BTF3L4P2 STARD3NL AMD1 UPRT AC092881.1 MRPS35 METTL25 ZNF582 SPDEF PTER PLA2G4F RAB6C-AS1 ABCC4 SEC23B NAA35 TBK1 EEF1A1P32 ARHGAP42P1 CASTOR1
RP11-525G12.1 POTEI BTBD8 FASTKD5 RP11-566K19.8 MTMR2 TMEM125 RAB6D KIFAP3 AC018865.11 AQR RLN1 ENDOD1 BNIP3P39 LARS2 MRPL19 DBT UBE3B AC006116.27 RP11-1084J3.3 RP11-726G23.12 EIF5A2 KLK2 USP46 PATE4
KDM5B GGT3P PSME2P2 RP11-599B13.9 RAB6C SF3A3P2 ACSL3 ELOVL6 CYP4F27P MARS2 OR8F1P TUFMP1 RPS9P1 WFDC11 NCAPD3 RP11-526D8.11 HSP90AB4P KLK3 AC067940.1 ARFGEF3 PARS2 RP11-400G3.3 FRG1FP PRMT6 LIN52
FOCAD DNAJB14 USP24P1 SLC39A6 TRIM49D1 RP11-700F16.2 CCNC TBL1XR1 GPR158 SORD ZNF121 RP11-341B24.3 MKLN1 WARS2 RBPJ CYP4F30P PRDM9 DBI SEPSECS ABHD2 MAGEA12 FAM120B DHCR24 ERI2 XIAP
MTMR9 POGLUT2 COX7B2 TRIM53BP SWT1 SPATA17 UGT2B28 MTCYBP3 OR8A2P ZNF597 XYLB KLK4 ACTBP1 CARTPT SHPRH TMED10 RPL7AP60 OR52E7P RP11-140C18.2 PMS2P5 USP54 LIMCH1 PGBD4P8 ANXA7 BLZF1
CORO2A TMPRSS11E FYTTD1 GAGE13 USP38 AK3P5 CNOT9 IGHV1OR15-6 KLKP1 YWHAZP5 CLDN12 MSANTD4 CATSPER2P1 YWHAQ MYCBP SAR1B CFL1P3 FADS2 LRATD2 ACTG1P23 YWHAEP7 SULT1C5P OTUD7B ZNF28 PAPSS1
RAB11FIP1 RNF225 PIGV CCDC91 RP11-191L9.5 DDX43 MPC2 TTC8 PRELID3B TRGV9 RP1-206D15.5 ASNSP1 POFUT3 FBXO38 RP11-217O12.1 FSBP ZNF468 TYW1 ZNF132 STARD4 ZBTB8OSP2 LAMTOR3 PRH1 CD164 TVP23B
TIMM23 HES6 CYB5B AP2B1 SUMO1P3 PLEKHN1 TRIM49D2 C5orf22 SELENOT SLC33A1 SDAD1P1 AL513412.1 OR52Q1P RAMACL RP11-20I6.1 PIGM ZNF501 RPL7P49 GAGE12F GAGE12G RP11-566K19.11 MRPS30 ZNF812P APPBP2 CS
